Organism: Homo sapiens
Source: miEAA, MNDR precursor

microRNAs (21):
hsa-mir-545, hsa-mir-641, hsa-mir-769, hsa-mir-589, hsa-mir-619, hsa-mir-627, hsa-mir-635, hsa-mir-935, hsa-mir-222, hsa-mir-1287, hsa-mir-221, hsa-mir-662, hsa-mir-582, hsa-mir-654, hsa-mir-1247, hsa-mir-611, hsa-mir-34a, hsa-mir-1236, hsa-mir-600, hsa-mir-1180, hsa-mir-511

microRNA set: Leukemia myelogenous chronic bcr-abl positive
